# nifekalant

Organism: Homo sapiens
Source: DrugCentral

Targets (4):
- SLC47A2 (solute carrier family 47 member 2): pIC50 5.57; transporter
- SLC47A1 (solute carrier family 47 member 1): pIC50 6.19; transporter
- SLC22A2 (solute carrier family 22 member 2): pIC50 4.99; transporter
- KCNH2 (potassium voltage-gated channel subfamily H member 2): pIC50 5; ion channel
